# protein trimerization (GO:0070206)

Organism: Danio rerio
Source: FishEnrichr library GO Biological Process 2018
Set type: genes annotated to a Gene Ontology biological process

Genes (10):
max mgaa caprin1a asic1b p2rx4a asic1c smad4a asic1a scara5 c1qa
